Organism: Homo sapiens
Source: KEA3, STRING.bind library
Content: physical partners from STRING

Interacting proteins (411):
CLEC7A, DSG3, SOS1, ESR1, ITGA1, FGFR4, HSPA5, LCP2, SYK, MAPK11, GRAP2, ARHGEF2, A1BG-AS1, ATG9A, ARHGEF1, HCN4, EPHB1, ARAF, RINL, SEMA6B, KRAS, DLG4, EFNB1, GRB2, RAC1,
ACTR3C, BAG3, CARM1, FAM131B, LAMC1, FN1, CASP8, TRIO, TRAK1, YWHAB, IGDCC3, LAMB2, TAC1, HIPK2, SYN2, PTPRF, EPHB2, SPAG11A, DOCK1, BLNK, PALLD, ITK, PTPN1, LAMB3, EPHA2,
MAPK10, PTPRE, PIK3R1, AGT, NTF3, GRAPL, AR, ARRB1, MATK, INPPL1, ELMO1, HSPB2, CCL11, SH3PXD2B, RHOD, KIRREL3, PIK3R2, ITGAV, RAP1B, PLCG2, FASLG, HCK, PRKCA, DLG5, EPHA6,
GRB7, F2, CXCL12, RAC3, FURIN, SOCS1, PTEN, VWF, CASK, LCP1, AGGF1, VCAM1, LYN, ITGB5, CHRNA1, SH3PXD2A, BIRC6, FAS, CD24, LRIT3, RAC2, STAT5B, FAM114A2, YWHAE, SCIN,
KIT, TLR3, UNC80, LRIT1, LMNA, TJP1, FARP2, PXN, MAP2K2, SYN3, NCF1, PTPRQ, GAB4, LAMA3, PLCG1, CBLC, UTRN, PPP2CB, MYD88, PDPK1, SDCBP, NCOA3, TLR4, ARHGEF5, CCDC88A,
PTPN11, TLN1, MED1, EDN1, HNRNPK, WDR1, LAMC2, PAK4, LAT, HMGB1, EFNA1, MTSS1, FGB, MARK3, SH2D1A, GRID2IP, ACTA1, PATJ, EFNA5, RAPSN, STAT1, PDZD2, CALM1, SOS2, RAPGEF1,
QKI, MT-ND2, DAG1, NPPA, KHDRBS1, CDCP1, RAF1, ZC3HAV1, ADAM8, EPHA7, PGR, KSR1, CD44, TRIM24, NCK2, LAMA5, RAP1A, GRAP, SHC1, ABLIM3, TENT4A, SHC4, LAMA1, FGR, VAV3,
VEGFA, HSPB3, ZAP70, MAPK8, PPP2CA, CRHR2, ABCB1, AKAP9, BLK, MAP2K5, SMARCE1, MAGI3, STAT5A, NTN1, GSN, FGG, SRCIN1, HGF, AQP5, CSNK2A2, DIAPH2, MUSK, DPYSL3, EPHA3, BRAF,
NEDD9, S100B, EFNB2, ABL1, EGF, RHOU, EPHB4, PTPRS, GJA1, PAK2, SDC2, LAMA2, ERBB4, FGFR1, AP3B1, AMBRA1, CDC42, SHB, ABLIM1, MED28, CBL, TLK2, NCK1, YWHAQ, NEO1,
ARHGAP5, EZR, FYN, MET, TJP2, YWHAZ, ACTR3B, HSP90AA1, PIK3CA, PTPRA, CBLB, PDGFRA, NRAS, SDC3, VCL, MAP2K1, PTK2B, RASA1, PTPN23, FGA, FXR1, RUNX1, FBLIM1, GIT2, RUNX3,
ITGA2B, IQGAP1, YWHAH, CD4, PELP1, ATG7, CLCN6, EPHA5, UNC5C, EPHA4, BCL2L11, PIK3R3, ITGB3, PTPN12, FERMT2, RHOF, BDNF, PAK3, HSPA1A, CYP2A6, FLT4, PTP4A1, PDGFRB, KIAA1549, EFNB3,
MPZL1, AGTRAP, PAK5, SHC2, DDR1, MYLK, LNX1, PTBP1, CRK, CAV2, GJB1, PBK, MAPK3, FLT1, ERBB2, NTF4, CCL4, LCK, SHC3, FERMT3, HSP90AB1, DIAPH3, GAB1, PAK1, JAK2,
PECAM1, MPP2, AKAP12, FGFR3, PAPSS1, NOTCH1, CHRM1, LPXN, SVIL, P2RY2, MAPK9, SH2D2A, PDGFB, IGF1R, ING1, HSPB1, KDM7A, EGFR, KIRREL1, ARRB2, FGFR2, CTTN, PTPA, ACTR2, BHLHE22,
KIF9, CRKL, TRAP1, DCC, FER, LAMC3, DMD, ESRP1, NR1I2, PRNP, AFAP1, SYN1, SGK3, STAT4, ACKR3, WASL, ADAM12, TGFB1I1, KDR, RACK1, WAS, ITGB1, AFAP1L1, GPER1, GRIN2B,
YWHAG, GRIN2A, ARHGEF6, YES1, ICAM1, CHRNG, SKAP2, BTK, SPTAN1, IRS1, DVL2, BIN2, VAV1, LAMA4, PTK7, BCAR1, ARHGEF7, FSCN1, ASAP1, HRAS, CAPN2, SPRY2, MAPK8IP3, PTPN21, DIAPH1,
DBNL, ERBB3, NTRK3, GRIN1, LAMB1, YAP1, ABLIM2, HK2, SPAG11B, APBB1IP, TRPV1, COASY, SCARB1, ARHGAP35, RET, MTMR2, AGK, RRAS2, MPRIP, ACTR3, SH3GL1, SND1, CAV1, AGRN, CHRNB1,
CSK, VAV2, PI4K2A, MAPK1, ESR2, FES, PTPRD, AKT1, PTK2, GRIN3A, TNK2

Kinase: SRC (SRC proto-oncogene, non-receptor tyrosine kinase)
